Organism: Homo sapiens
Source: Gene Ontology annotations
Aspect: biological process
Evidence codes: IBA biological aspect of ancestor; IDA direct assay; IEA electronic annotation; IGI genetic interaction; IMP mutant phenotype; ISS sequence or structural similarity

Genes annotated directly (11):
- KCNQ1 (potassium voltage-gated channel subfamily Q member 1): involved in, IEA
- PDE4D (phosphodiesterase 4D): involved in, ISS (occurs in cardiac muscle cell; part of positive regulation of heart rate; part of regulation of cardiac muscle cell contraction)
- GPR88 (G protein-coupled receptor 88): involved in, IEA
- AKAP13 (A-kinase anchoring protein 13): involved in, IMP PMID:21224381; IMP PMID:23090968
- ADRA2B (adrenoceptor alpha 2B): involved in, IDA PMID:17215105
- ADRA2A (adrenoceptor alpha 2A): involved in, IDA PMID:10948191; IDA PMID:19477270
- ZDHHC21 (zDHHC palmitoyltransferase 21): involved in, ISS; IEA
- ADRB2 (adrenoceptor beta 2): involved in, IDA PMID:19710023; IGI with ComplexPortal:CPX-1070 (causally upstream of positive regulation of glutamate receptor signaling pathway) PMID:20395454
- LMBRD2 (LMBR1 domain containing 2): involved in, IMP PMID:28388415; IBA
- DRD4 (dopamine receptor D4): involved in, IEA
- ADRA2C (adrenoceptor alpha 2C): involved in, IDA PMID:17215105

Further genes annotated to more specific terms (11):
- ADRB1 (adrenoceptor beta 1)
- ADRA1B (adrenoceptor alpha 1B)
- ADCY9 (adenylate cyclase 9)
- ADRA1A (adrenoceptor alpha 1A)
- RAPGEF2 (Rap guanine nucleotide exchange factor 2)
- CHGA (chromogranin A)
- ADRB3 (adrenoceptor beta 3)
- ADRA1D (adrenoceptor alpha 1D)
- DRD5 (dopamine receptor D5)
- GPR101 (G protein-coupled receptor 101)
- GNAS (GNAS complex locus)

GO term: adrenergic receptor signaling pathway
A G protein-coupled receptor signaling pathway initiated by a ligand binding to an adrenergic receptor on the surface of a target cell, and ending with the regulation of a downstream cellular process.
Identifier: GO:0071875
Synonyms: adrenergic receptor signalling pathway; adrenoceptor signaling pathway
Parent terms: is a G protein-coupled receptor signaling pathway
Child terms with annotated genes: adenylate cyclase-activating adrenergic receptor signaling pathway (13); adenylate cyclase-inhibiting adrenergic receptor signaling pathway (5); phospholipase C-activating adrenergic receptor signaling pathway (2)
